# regulation of microtubule cytoskeleton organization

Organism: Mus musculus
Source: miEAA, miRPathDB GO Biological process mature

microRNAs (10):
mmu-miR-1306-5p, mmu-miR-142a-5p, mmu-miR-1932, mmu-miR-1a-3p, mmu-miR-206-3p, mmu-miR-222-3p, mmu-miR-450a-5p, mmu-miR-466b-5p, mmu-miR-466c-5p, mmu-miR-466o-5p
